microRNA set: positive regulation of cellular senescence (GO:2000774)
Species: Mus musculus
Database: miEAA, GO Annotations mature

microRNAs (4):
- mmu-miR-195a-5p
- mmu-miR-10a-3p
- mmu-miR-21a-5p
- mmu-miR-146a-5p
